# COMPOUND 13D [PMID: 23639540]

Organism: Homo sapiens
Source: DGIdb

Targets (7):
- ACVR1 (activin A receptor type 1): inhibitor; GuideToPharmacology
- ACVR1B (activin A receptor type 1B): inhibitor; GuideToPharmacology
- ACVRL1 (activin A receptor like type 1): inhibitor; GuideToPharmacology
- BMPR1A (bone morphogenetic protein receptor type 1A): inhibitor; GuideToPharmacology
- BMPR1B (bone morphogenetic protein receptor type 1B): inhibitor; GuideToPharmacology
- TGFBR1 (transforming growth factor beta receptor 1): inhibitor; GuideToPharmacology
- TGFBR2 (transforming growth factor beta receptor 2): inhibitor; GuideToPharmacology
